nuclear RNA export factor complex
Schizosaccharomyces pombe, Gene Ontology annotations

A protein complex that contains two proteins (know in several organisms, including Drosophila, as NXF1 and NXF2) and is required for the export of the majority of mRNAs from the nucleus to the cytoplasm; localized in the nucleoplasm and at both the nucleoplasmic and cytoplasmic faces of the nuclear pore complex; shuttles between the nucleus and the cytoplasm.

Identifier: GO:0042272
Synonyms: Mex67-Mtr2 complex; NXF1-NXT1 complex; TAP-p15 complex
Parent terms: is a nuclear protein-containing complex
Aspect: cellular component
Evidence codes: IEA electronic annotation; IPI physical interaction; NAS non-traceable author statement

Genes annotated directly (2):
- mex67 (nucleoporin Mex67): part of, IPI with nxt1 PMID:14963046; NAS PMID:14963046; IEA
- nxt1 (mRNA export receptor Nxt1): part of, IPI with mex67 PMID:14963046; NAS PMID:14963046
